mitochondrial pyruvate carrier complex
Homo sapiens, Gene Ontology annotations

An inner mitochondrial protein carrier capable of transporting pyruvate into the mitochondrion.

Identifier: GO:7770001
Parent terms: is a inner mitochondrial membrane protein complex; is a transmembrane transporter complex
Aspect: cellular component
Evidence codes: IDA direct assay

Genes annotated directly (1):
- MPC2 (mitochondrial pyruvate carrier 2): part of, IDA PMID:35278701
